# autoimmune myocarditis

Organism: Xenopus tropicalis
Source: Alliance of Genome Resources disease annotations
Evidence codes: IEA electronic annotation

An autoimmune disease of cardiovascular system that is characterized by inflammation of the heart muscle.

Associated genes (20):
- il10 (interleukin 10): marker via orthology, IEA based on Il10 (Rno)
- cav1 (caveolin 1): marker via orthology, IEA based on Cav1 (Rno)
- rps6 (ribosomal protein S6): implicated via orthology, IEA based on Rps6 (Rno)
- il6 (interleukin 6): implicated via orthology, IEA based on Il6 (Rno)
- sirt1 (sirtuin 1): marker via orthology, IEA based on Sirt1 (Rno)
- LOC100494743 (intercellular adhesion molecule 5): marker via orthology, IEA based on Icam1 (Rno)
- LOC108644500 (intercellular adhesion molecule 3): marker via orthology, IEA based on Icam1 (Rno)
- LOC100485637 (myosin-7): implicated via orthology, IEA based on MYH6 (Hsa)
- cav2 (caveolin 2): marker via orthology, IEA based on Cav2 (Rno)
- LOC100494903 (intercellular adhesion molecule 5): marker via orthology, IEA based on Icam1 (Rno)
- kcna5 (potassium channel, voltage gated shaker related subfamily A, member 5): marker via orthology, IEA based on Kcna5 (Rno)
- rorc (RAR related orphan receptor C): marker via orthology, IEA based on Rorc (Rno)
- pparg (peroxisome proliferator activated receptor gamma): marker via orthology, IEA based on Pparg (Rno)
- cd40 (CD40 molecule, TNF receptor superfamily member 5): implicated via orthology, IEA based on Cd40 (Rno)
- fgl2 (fibrinogen like 2): marker via orthology, IEA based on Fgl2 (Rno)
- hspa5 (heat shock protein family A (Hsp70) member 5): marker via orthology, IEA based on Hspa5 (Rno)
- foxp3 (forkhead box P3): marker via orthology, IEA based on Foxp3 (Rno)
- hmgb1 (high mobility group box 1): marker via orthology, IEA based on Hmgb1 (Rno)
- hamp (hepcidin 1): marker via orthology, IEA based on Hamp (Rno)
- casp3.2 (caspase 3, gene 2): marker via orthology, IEA based on Casp3 (Rno)

Identifier: DOID:0080767
Parent terms: is a autoimmune disease of cardiovascular system; is a myocarditis
